Organism: Homo sapiens
Source: Probes & Drugs

Targets (4):
- CYP2C19 (cytochrome P450 family 2 subfamily C member 19): biochemical pActivity 4.14
- CYP2C9 (cytochrome P450 family 2 subfamily C member 9): biochemical pActivity 4.0
- CYP3A4 (cytochrome P450 family 3 subfamily A member 4): biochemical pActivity 4.19; cellular pActivity 4.19
- ERG11: inhibitor; drug target

Compound: Oteseconazole
